Organism: Danio rerio
Source: Alliance of Genome Resources disease annotations
Evidence codes: IEA electronic annotation

Associated genes (5):
- lim2.1 (lens intrinsic membrane protein 2.1): implicated via orthology, IEA based on LIM2 (Hsa)
- lim2.2 (lens intrinsic membrane protein 2.2): implicated via orthology, IEA based on LIM2 (Hsa)
- lim2.3 (lens intrinsic membrane protein 2.3): implicated via orthology, IEA based on LIM2 (Hsa)
- lim2.4 (lens intrinsic membrane protein 2.4): implicated via orthology, IEA based on LIM2 (Hsa)
- lim2.5 (lens intrinsic membrane protein 2.5): implicated via orthology, IEA based on LIM2 (Hsa), Lim2 (Mmu)

Disease: cataract 19 multiple types
A cataract that has material basis in homozygous mutation in the LIM2 gene on chromosome 19q13.
Identifier: DOID:0110263
Synonyms: CATARACT 19; CTRCT19; LIM2-RELATED CONDITION
Parent terms: is a autosomal recessive disease; is a cataract
